# BARD1

Organism: Homo sapiens
Source: miEAA, miRTarBase mature

microRNAs (10):
- hsa-miR-182-5p
- hsa-miR-192-5p
- hsa-miR-193b-3p
- hsa-miR-215-5p
- hsa-miR-3942-3p
- hsa-miR-4760-3p
- hsa-miR-500b-3p
- hsa-miR-610
- hsa-miR-6501-3p
- hsa-miR-6802-3p
